Organism: Xenopus tropicalis
Source: Gene Ontology annotations
Aspect: biological process
Evidence codes: IBA biological aspect of ancestor; ISS sequence or structural similarity

Genes annotated directly (2):
- cfap61 (cilia and flagella associated protein 61): involved in, IBA
- yif1b (Yip1 interacting factor homolog B, membrane trafficking protein): acts upstream of or within, ISS

Further genes annotated to more specific terms (15):
- ttc12 (tetratricopeptide repeat domain 12)
- spef2 (sperm flagellar 2)
- ttll1 (tubulin tyrosine ligase like 1)
- drc7 (dynein regulatory complex subunit 7)
- cfap47 (chromosome X open reading frame 22)
- dnah12 (dynein, axonemal, heavy chain 12)
- cfap44 (cilia and flagella associated protein 44)
- tpgs1 (tubulin polyglutamylase complex subunit 1)
- cfap65 (cilia and flagella associated protein 65)
- cfap157 (cilia and flagella associated protein 157)
- ttll5 (tubulin tyrosine ligase like 5)
- cfap43 (cilia and flagella associated protein 43)
- cfap206 (cilia and flagella associated protein 206)
- iqcg (IQ motif containing G)
- armc2 (armadillo repeat containing 2)

GO term: sperm flagellum assembly
The assembly and organization of the sperm flagellum, the microtubule-based axoneme and associated structures that are part of a sperm flagellum (or cilium).
Identifier: GO:0120316
Parent terms: is a developmental process involved in reproduction; is a motile cilium assembly; part of spermatid development; part of flagellated sperm motility
Child terms with annotated genes: sperm axoneme assembly (15)
